# negative regulation of protein localization to cell leading edge

Organism: Bos taurus
Source: Gene Ontology annotations
Aspect: biological process
Evidence codes: ISS sequence or structural similarity

Any process that stops, prevents or reduces the frequency, rate or extent of protein localization to cell leading edge.

Genes annotated directly (1):
- RIPOR2 (RHO family interacting cell polarization regulator 2): involved in, ISS

Identifier: GO:1905872
Synonyms: down regulation of protein localisation in cell leading edge; down regulation of protein localisation to cell leading edge; down regulation of protein localization in cell leading edge; down regulation of protein localization to cell leading edge; down-regulation of protein localisation in cell leading edge; down-regulation of protein localisation to cell leading edge
Parent terms: is a negative regulation of protein localization; is a regulation of protein localization to cell leading edge
Regulates: negatively regulates protein localization to cell leading edge
